Organism: Homo sapiens
Source: Orphanet rare diseases and associated genes

Associated genes (1):
- COQ8A (coenzyme Q8A): disease-causing germline mutation(s), PMID:20301317

Disease: Autosomal recessive ataxia due to ubiquinone deficiency
This syndrome is characterised by childhood-onset progressive ataxia and cerebellar atrophy.
Identifier: ORPHA:139485
Parent terms: is a Coenzyme Q10 deficiency; is a Autosomal recessive cerebellar ataxia; is a Rare syndromic intellectual disability without multiple congenital anomalies/dysmorphic syndrome
